calcium-dependent protein binding
Sus scrofa, Gene Ontology annotations

Binding to a protein or protein complex in the presence of calcium.

Identifier: GO:0048306
Parent terms: is a protein binding
Aspect: molecular function
Evidence codes: IBA biological aspect of ancestor; IEA electronic annotation; ISS sequence or structural similarity

Genes annotated directly (5):
- S100A11 (S100 calcium binding protein A11): enables, IEA; IBA
- S100A6 (S100 calcium binding protein A6): enables, IBA; IEA
- S100PBP (S100P binding protein): enables, IEA; IBA
- SLC9A1 (solute carrier family 9 member A1): enables, IEA; ISS
- TNNC1 (troponin C1, slow skeletal and cardiac type): enables, IBA; IEA

Genes annotated directly: enables, IBA (19):
- S100A3 (S100 calcium binding protein A3)
- S100G (S100 calcium binding protein G)
- CRNN (cornulin)
- S100A1 (S100 calcium binding protein A1)
- SNTN (sentan, cilia apical structure protein)
- A0A5G2REG7
- S100A10 (S100 calcium binding protein A10)
- S100A7 (S100 calcium binding protein A7)
- S100Z (S100 calcium binding protein Z)
- S100A14 (S100 calcium binding protein A14)
- S100A8 (S100 calcium binding protein A8)
- LOC110260465 (protein S100-A7-like)
- S100A12 (S100 calcium binding protein A12)
- LOC110258323
- S100A9 (S100 calcium binding protein A9)
- S100B (S100 calcium binding protein B)
- S100A2 (S100 calcium binding protein A2)
- S100A4 (S100 calcium binding protein A4)
- S100A5 (S100 calcium binding protein A5)

Genes annotated directly: enables, IEA (27):
- A2M (alpha-2-macroglobulin)
- ANXA1 (annexin A1)
- ANXA4 (annexin A4)
- ANXA6 (annexin A6)
- CASQ2 (calsequestrin 2)
- CLN3 (CLN3 lysosomal/endosomal transmembrane protein, battenin)
- FCN2 (ficolin 2)
- KCNIP3 (potassium voltage-gated channel interacting protein 3)
- MASP1 (MBL associated serine protease 1)
- MASP2 (MBL associated serine protease 2)
- MBL2 (mannose binding lectin 2)
- PDCD6 (programmed cell death 6)
- PEF1 (penta-EF-hand domain containing 1)
- PLSCR3 (phospholipid scramblase 3)
- RAC3 (Rac family small GTPase 3)
- SEC31A (SEC31 homolog A, COPII coat complex component)
- SELP (selectin P)
- SLC24A4 (solute carrier family 24 member 4)
- SPACA9 (sperm acrosome associated 9)
- STMN2 (stathmin 2)
- SYT1 (synaptotagmin 1)
- SYT8 (synaptotagmin 8)
- TNNI3 (troponin I3, cardiac type)
- TNNT3 (troponin T3, fast skeletal type)
- VLDLR (very low density lipoprotein receptor)
- VPS37B (VPS37B subunit of ESCRT-I)
- VPS37C (VPS37C subunit of ESCRT-I)
